GO term: asparagine transport
Species: Macaca mulatta
Database: Gene Ontology annotations
Description: The directed movement of asparagine, alpha-aminosuccinamic acid, into, out of or within a cell, or between cells, by means of some agent such as a transporter or pore.
Identifier: GO:0006867
Parent terms: is a neutral amino acid transport; is a carboxylic acid transport; is a nitrogen compound transport
Aspect: biological process
Evidence codes: IBA biological aspect of ancestor; IEA electronic annotation

Genes annotated directly (3):
- SLC38A3 (solute carrier family 38 member 3): involved in, IBA; IEA
- SLC38A7 (solute carrier family 38 member 7): involved in, IEA
- SLC38A9 (solute carrier family 38 member 9): involved in, IEA
